Referred Pain
Homo sapiens, Rat Genome Database disease ontology annotations

A type of pain that is perceived in an area away from the site where the pain arises, such as facial pain caused by lesion of the VAGUS NERVE, or throat problem generating referred pain in the ear.

Identifier: DOID:9004964
Synonyms: Referred Facial Pain
Parent terms: is a Pain
Evidence codes: ISO sequence orthology

Genes annotated directly (1):
- BDNF (brain derived neurotrophic factor): ISO PMID:23313710
